Transcription factor: ZNF750 (zinc finger protein 750)
Species: Homo sapiens
Database: ChEA3 tissue library, endocrine glands
Content: genes co-expressed with the factor in samples of this tissue

Co-expressed genes (300):
HMGB3P22 MAL PCARE HES1 CLIC3 RAB25 CLDN3 FSCN2 ORMDL3 C1orf210 CTD-3116E22.6 MFSD6L WFDC2 TMC4 TPPP3 MMP15 TMEM125 AP1M2 SOX9 CNKSR1 C16orf89 SLC16A11 ECRG4 C17orf107 XPC
VN1R85P CLDN8 PRSS8 RAB11B NKX2-3 GSC F11R TMEM253 KDF1 ZBTB42 MYH14 PBXIP1 PNMA6A SLC22A17 PON3 BMP7 WBP1 ISLR CX3CR1 SPINT2 S100A14 UBE2QL1 DLG3 S100A1 EPCAM
GNL1 FUCA1 ITM2A SPRYD3 KCNJ11 VSIG2 DBP CCNI RING1 ECI1 MARCKSL1 RXRB RPS3A RP11-216L13.16 M1AP TSTD1 RP11-848P1.7 PGAP3 APMAP ANXA9 XXCOS-LUCA11.5 FXYD1 C11orf52 CNDP2 HEY2
SELENOW NALF2 ERBB2 TPD52 WDR86 PAK1 SDR16C5 FAAH2 PIGV ZBED8 ST6GALNAC2 CRYGN EPHB6 CDC50B FOXP4 RTN3 TPT1 ADGRG1 RP11-1348G14.6 COX4I2 CIMAP3 TMEM9B FOLR1 RPL22 GPR27
RUSF1 RPL39P40 ALKAL1 S100A13 CPE ZSCAN18 B3GNT9 SLC25A42 CAMSAP3 DDAH2 RORC TCF15 UBXN10 CRYBB3 HPN NPPC PRSS16 ABHD12 MAOA CLDN7 RIPK3 PATZ1 SOX3 PEX6 LHPP
OVOL2 TJP3 DIPK1C ADGRL1 MACROD1 DYNLRB2 CAPSL CHST1 SEMA4A REEP5 RRBP1 ESAM HDAC1 ELMO3 TPMT PPARD DUOXA1 IER2 TEF LRRC75B FAM181A RP11-311D14.1 ITM2B RXRG RP11-259G18.1
INPP5K TMEM141 SLIT3 ABCA2 TNFSF13 CRY2 HOPX FYN NTF4 TNFRSF4 ZNRF2P3 ITPKB GJB5 C2CD4D ATG13 OR7E102P SOX21 AC072052.7 HIRA SSH3 NKX2-1 TSHR OR51E1 SAXO1 SCGB3A1
DYNC2I2 DOK7 CDH5 PPDPF TRBV10-3 ERLIN2 FAM120AOS CD81 STIM1 CLDN4 TMPRSS11E TMPRSS5 ZBED2 S100A5 VWA1 TMEM37 TAPBPL BCRP8 ESRP1 CXCR3 SOWAHA KB-1125A3.13 IL22RA1 RIBC2 FXYD3
BCAM ROPN1 AC092570.3 HHEX BPIFA4P RAMP2 TRAV10 GGT1 MUC15 TXNDC11 GRB7 ENPP7P2 VEGFC PDIA3 GGTLC1 ID1 IFT57 ARMCX2 PKMP3 HNRNPUL2 AC006449.1 AC006449.2 DNASE2 ZER1 HNRNPCL3
AC003002.4 APOA5 AL022578.1 SPACA5 PROM2 PCP4L1 HERPUD1 PXT1 GNAT2 PRPF6 CIMAP1B TG ANKRD34C CH17-124M20.1 CERS4 AC026954.6 UCP3 LTBP4 SLC38A10 ZNF324B IQCK NDFIP1 EPB41L4B NPC2 LNP1
CHI3L2 USP11 PODXL GTF2F2P2 HNRNPA1P27 PTCHD3P2 PCDHB6 AC067940.1 ID4 LPAR2 PPDPFL JUP UCP2 CRCT1 SIX5 AC012314.1 AC012314.2 AC012314.3 AC012314.4 AC012314.5 AC012314.6 LSR IRX2-DT CARNS1 ASAH1
SETP3 CYCSP26 RPS4X HPCAL4 TGM7 PPP1R14C OLFML2A OR10AE3P SH3BGRL2 FAM74A3 PEF1 RP11-554D15.2 PITX2 C19orf81 MYADML2 INHBB AGPAT1 HRCT1 HDC NHERF2 CLDN23 RPL24 HNRNPCL4 RP11-475E11.9 ODAD4
